Charcot-Marie-Tooth disease type 4B3
Xenopus laevis, Alliance of Genome Resources disease annotations

A Charcot-Marie-Tooth disease type 4 that has material basis in homozygous or compound heterozygous mutation in the SBF1 gene on chromosome 22q.

Identifier: DOID:0110194
Synonyms: Charcot-Marie-Tooth disease, demyelinating, type 4B3; CMT4B3; SBF1-RELATED CONDITION
Parent terms: is a Charcot-Marie-Tooth disease type 4; is a autosomal recessive disease
Evidence codes: IEA electronic annotation

Associated genes (2):
- sbf1.S (SET binding factor 1 S homeolog): implicated via orthology, IEA based on SBF1 (Hsa)
- sbf1.L (SET binding factor 1 L homeolog): implicated via orthology, IEA based on SBF1 (Hsa)
